Transcription factor: MAFF (MAF bZIP transcription factor F)
Species: Homo sapiens
Database: ChEA3 tissue library, breast
Content: genes co-expressed with the factor in samples of this tissue

Co-expressed genes (300):
LCMT2, PLEKHA3, CNNM2, RP11-354K4.1, LRRC69, NABP1, RP11-38O23.4, RP11-484L7.1, NEUROD1, VDAC1P8, SLITRK5, RPSAP48, SLC4A1, SOX11, RP11-290O12.1, KCNJ15, NCALD, RP11-324H7.1, FAM133DP, RPS6KA6, CADM1, BTN3A2, ING2, PHACTR1, AC133965.1,
SHOX, ATAD3C, PIN4, CATSPERH, UQCC5, RAD54L2, GDPGP1, RPL37A, CHRNE, RP11-631M6.2, POLR3GL, LYAR, DPP6, METAP2, TNFSF13B, CWC15, HMGB1P21, PTGDR2, TAOK3, TTF1, PDGFA, GOLGA6L10, EME1, WBP4, CTC-554D6.1,
RTF1, TVP23A, SLITRK2, HMGB1P3, IL1RAPL1, RPS26, GPANK1, ANKRD20A4P, EIF5AL1, TIMM8B, LSMEM2, PLD4, FRG1, TBC1D3I, DNMT3A, GTF2IRD1P1, KCNJ3, LDHC, ZNF502, RAB12, AP4M1, PALS2, NEDD4L, TOMM7, RP11-179A10.2,
MIA2, SYF2, TMEM223, SNRNP27, TTL, CIRSR, GTF2H5, RP11-454F8.2, BRD7, GLTP, RAB27A, RP11-560B16.5, RP4-814D15.2, ZNG1C, PAQR7, UPF3AP2, HEPACAM, NACA4P, TM4SF20, UQCR11, CCDC180, RPL34, CLDN22, RHOQP1, STAG2,
PSMG4, C3orf62, TRIM13, RSRC1, RPL31P11, TCEAL9, ARG2, ZSWIM7, RPSAP52, ATP6V1E2, AC027612.6, FMC1, DND1, NUDCD2, SLITRK4, MOSMO, SREK1IP1, BCORP1, MESD, CCDC34, CTC-479C5.12, ANKRD20A1, MCMDC2, PAFAH1B2, Z97634.3,
RP11-451G4.2, CFAP107, HMGN1P3, IRF2BPL, MRPS31, PCBD2, TMEM258, RP11-358L22.2, MYO10, RP11-8L18.2, HABP4, MMP24, RDH11, RP11-673C5.1, AC073055.2, RSPH9, HMGN1P8, MC5R, TTC1, PRELID2, PHKG1, DLEC1, RNASEK-C17orf49, AGBL3, POFUT4,
CWF19L2, NUCLEOLINP1, DRC12, GRK4, SNRNP35, URAHP, CORT, RPLP0P2, GAD2, RP1-272E8.1, IL19, COL19A1, SNX21, SNRPD1, XAGE1B, CHMP3, EIF2S2, SNRPF, AC098614.2, EIF5B, CTC-563A5.4, NOL7, DNASE1L3, BEX5, ZCCHC17,
NDUFAF2, CCDC25, CEP41, TMEM53, WNT2B, FIP1L1, KRTAP4-16, RGS16, PCDHGA10, TAF10, NMT2, UBXN11, DDTL, PDK1, RPLP1, DAW1, OSBPL6, RNF168, EFNA5, KLLN, NRDE2, TBCA, DYNC2I1, ZNF302, UQCC3,
PAQR8, U47924.6, POU2F2, RAB13, PPT2-EGFL8, RPS15AP10, FEM1A, PWP1, TMA7, LARP6, SLU7, ANAPC11, RIOK1, AP1M1, P2RY11, AP000568.2, LSAMP, P2RX5-TAX1BP3, SLC25A37, NKAPD1, ZFP91-CNTF, GMFB, NDUFA3, OR7E13P, SNRPB2,
ZNF121, PGM2L1, CENPS, TRIOBP, C1orf35, SMAGP, XXBAC-BCX105D18.9, DCAF8L2, RP11-1060J15.5, ORAI1, ACOT13, SP100, DUXA, CTD-2062F14.2, PDP2, RP11-345K20.2, CARD6, DNAAF4, BLACE, STIMATE-MUSTN1, RP11-44F14.1, RP11-462B18.1, KCNJ2, XKR5, ISY1,
MEA1, EFCAB5, LDHAL6A, FAM133A, FUZ, SCLY, HMGN5, SNRPG, LARP1BP1, TIMM22, RP3-511B24.5, LENG1, AC007040.11, CTD-3199J23.6, REXO2, DPPA4, LGSN, SLC60A2P1, FOXP1, FGFBP3, MRPL14, RNFT2, CLSPN, SRGAP1, SMIM10L1,
GGNBP2, KRT26, TMEM78, DARS1, SERTAD1, PTCD1, MAP7D3, RP11-134F2.8, DDX27, RNASEH1, KHDRBS3, PDZD7, FEZ2, MRGBP, PPIG, MT-ATP6, MAPDA, AK1, DOC2A, GPATCH1, MLLT3, LGALS14, HYPK, UQCC2, RNASEH2C
